GO term: cerebellar Purkinje cell layer morphogenesis
Species: Sus scrofa
Database: Gene Ontology annotations
Description: The process in which the anatomical structure of the cerebellar Purkinje cell layer is generated and organized. The Purkinje cell layer lies just underneath the molecular layer of the cerebellar cortex. It contains the neuronal cell bodies of the Purkinje cells that are arranged side by side in a single layer. Candelabrum interneurons are vertically oriented between the Purkinje cells. Purkinje neurons are inhibitory and provide the output of the cerebellar cortex through axons that project into the white matter. Extensive dendritic trees from the Purkinje cells extend upward in a single plane into the molecular layer where they synapse with parallel fibers of granule cells.
Identifier: GO:0021692
Parent terms: is a anatomical structure morphogenesis; part of cerebellar Purkinje cell layer development; part of cerebellar cortex morphogenesis
Child terms with annotated genes: cerebellar Purkinje cell layer structural organization (2); cerebellar Purkinje cell layer formation (3)
Aspect: biological process
Evidence codes: IEA electronic annotation

Genes annotated directly (1):
- COQ8B (coenzyme Q8B): involved in, IEA

Further genes annotated to more specific terms (5):
DLL1, KIF14, FAIM2, WHRN, CEND1
